# abnormal kidney epithelial cell primary cilium morphology

Organism: Mus musculus
Source: Mouse Genome Informatics, Mammalian Phenotype annotations of single-gene genotypes

any structural anomaly of the single non-motile cilium of a kidney epithelial cell that projects into the luminal space of the tubules and ducts where it is thought to act as a flow sensor

Genes whose perturbation gives this phenotype (6):
- bpck: bpck/bpck PMID:19211713
- Ccp110 (centriolar coiled coil protein 110): Ccp110<tm1.2Asw>/Ccp110<tm1.2Asw> PMID:26965371
- Enkd1 (enkurin domain containing 1): Enkd1<em1Jzho>/Enkd1<em1Jzho> PMID:35301795
- Intu (inturned planar cell polarity protein): Intu<dtm>/Intu<dtm> PMID:25774014
- Sdccag8 (serologically defined colon cancer antigen 8): Sdccag8<em2Lji>/Sdccag8<em2Lji> PMID:35503560
- Tmem216 (transmembrane protein 216): Tmem216<em1Cya>/Tmem216<em1Cya> PMID:38261656

Further genes annotated to more specific terms (18):
- Glis3 (GLIS family zinc finger 3)
- Nek9 (NIMA (never in mitosis gene a)-related expressed kinase 9)
- Tmem67 (transmembrane protein 67)
- Bbs4 (Bardet-Biedl syndrome 4)
- Nphp3 (nephronophthisis 3 (adolescent))
- Alms1 (ALMS1, centrosome and basal body associated)
- Wwtr1 (WW domain containing transcription regulator 1)
- Ift88 (intraflagellar transport 88)
- Cc2d2a (coiled-coil and C2 domain containing 2A)
- Mks1 (MKS transition zone complex subunit 1)
- Cep290 (centrosomal protein 290)
- Arhgap35 (Rho GTPase activating protein 35)
- Pkhd1 (polycystic kidney and hepatic disease 1)
- Cplane1 (ciliogenesis and planar polarity effector 1)
- Inpp5e (inositol polyphosphate-5-phosphatase E)
- B9d1 (B9 protein domain 1)
- Pkd1 (polycystin 1, transient receptor potential channel interacting)
- Cep55 (centrosomal protein 55)

Identifier: MP:0011065
Synonyms: abnormal kidney epithelial cell primary cilia morphology; abnormal renal epithelial cell primary cilia morphology; abnormal renal epithelial cell primary cilium morphology; abnormal renal primary cilium morphology
Parent terms: is a abnormal kidney epithelium morphology; is a abnormal nonmotile primary cilium morphology
Child terms with annotated genes: abnormal renal tubule epithelial cell primary cilium morphology (16); increased kidney epithelial cell primary cilium length (3); decreased kidney epithelial cell primary cilium length (3); absent kidney epithelial cell primary cilium (2)
